Structure: dorsal root ganglion (part 5 of 8)
Species: Mus musculus
Database: Alliance of Genome Resources curated wild-type expression
Identifier: EMAPA:16668
Parent terms: is a spinal ganglion
Child terms with annotated genes: tail dorsal root ganglion (70); cervical dorsal root ganglion (7); thoracic dorsal root ganglion (14); lumbar dorsal root ganglion (42); sacral dorsal root ganglion (1)
Aspect: anatomical structure

Genes expressed here, continued:
- Mapt: (TS23, RNA in situ) PMID:21267068; (TS16, immunohistochemistry) PMID:19760599
- Marchf2: (TS23, RNA in situ) PMID:21267068
- Marcksl1 (MARCKS-like 1): (TS22, RNA in situ) PMID:14681479; (TS24, RNA in situ) PMID:15226823
- Mark1: (TS23, RNA in situ) PMID:21267068
- Mars1: (TS22, RNA in situ) PMID:14681479
- Mat1a: (TS22, RNA in situ) PMID:14681479
- Mau2: (TS22, RNA in situ) PMID:14681479
- Maz: (TS22, RNA in situ) PMID:14681479
- Mbnl2: (TS23, RNA in situ) PMID:21267068
- Mboat2: (TS22, RNA in situ) PMID:14681479
- Mboat7: (TS22, RNA in situ) PMID:14681479
- Mbp: (TS21, immunohistochemistry) PMID:12966208; (TS19, RNA in situ) PMID:9736652; 2 more
- Mc1r: (TS21, RNA in situ) PMID:29316344; (TS19, RNA in situ) PMID:29316344
- Mcam: (TS24, RNA in situ) PMID:25826454; (TS27, RNA in situ) PMID:25826454; 2 more
- Mcc: (TS20, knock-in reporter) PMID:22016184; (TS19, knock-in reporter) PMID:22016184
- Mccc1: (TS22, RNA in situ) PMID:14681479
- Mcm3ap: (TS17, RNA in situ) PMID:12466854; (TS22, RNA in situ) PMID:12466854
- Mcm5: (TS22, RNA in situ) PMID:14681479
- Mdga1: (TS23, RNA in situ) PMID:21267068; (TS23, RNA in situ) PMID:25826454
- Mdh1: (TS22, RNA in situ) PMID:14681479
- Mdh2: (TS22, RNA in situ) PMID:14681479; (TS22, RNA in situ) PMID:17626619
- Mdk: (TS21, immunohistochemistry) PMID:7867507
- Mdp1: (TS23, RNA in situ) PMID:21267068
- Me1: (TS22, RNA in situ) PMID:14681479
- Me2: (TS23, RNA in situ) PMID:21267068; (TS22, RNA in situ) PMID:14681479
- Mecom: (TS17, RNA in situ) PMID:9256345
- Mecp2 (methyl CpG binding protein 2): (TS22, RNA in situ) PMID:14681479
- Med14: (TS22, RNA in situ) PMID:14681479
- Med28: (TS19, RNA in situ) PMID:26445504; (TS15, RNA in situ) PMID:26445504; 1 more
- Mef2a: (TS27, RNA in situ) PMID:15618518
- Mef2c: (TS27, RNA in situ) PMID:15618518; (TS22, RNA in situ) PMID:14681479
- Mef2d: (TS19, RNA in situ) PMID:8614558; (TS21, RNA in situ) PMID:8614558
- Megf10: (TS25, RNA in situ) PMID:19915564; (TS23, RNA in situ) PMID:19915564; 2 more
- Megf11: (TS20, RT-PCR) PMID:19915564
- Megf8: (TS20, western) PMID:24052814; (TS22, RNA in situ) PMID:24052814; 3 more
- Megf9: (TS28, immunohistochemistry) PMID:16981854; (TS26, immunohistochemistry) PMID:16981854; 1 more
- Meis1: (TS21, RNA in situ) PMID:15618518; (TS27, RNA in situ) PMID:15618518
- Meis2: (TS21, RNA in situ) PMID:15618518; (TS27, RNA in situ) PMID:15618518; 2 more
- Meis3: (TS19, RNA in situ) PMID:20059953; (TS21, RNA in situ) PMID:15618518
- Melk: (TS23, RNA in situ) PMID:21267068
- Memo1: (TS17, RNA in situ) PMID:12466854; (TS22, RNA in situ) PMID:14681479; 1 more
- Mesp1: (TS27, RNA in situ) PMID:15618518
- Metrn: (TS19, RNA in situ) PMID:15085178; (TS20, RNA in situ) PMID:15085178
- Mettl25 (methyltransferase like 25): (TS23, RNA in situ) PMID:21267068
- Mfhas1: (TS23, RNA in situ) PMID:21267068
- Mfng: (TS17, RNA in situ) PMID:9187150; (TS22, RNA in situ) PMID:14681479
- Mga: (TS17, knock-in reporter) PMID:29066359; (TS19, knock-in reporter) PMID:29066359; 1 more
- Mgat4a: (TS22, RNA in situ) PMID:14681479
- Mgat4b: (TS23, RNA in situ) PMID:21267068; (TS22, RNA in situ) PMID:14681479
- Mgat5b: (TS21, RNA in situ) PMID:24105809
- Mgll: (TS23, RNA in situ) PMID:21267068; (TS22, RNA in situ) PMID:14681479
- Mgst1 (microsomal glutathione S-transferase 1): (TS22, RNA in situ) PMID:14681479
- Mgst3: (TS22, RNA in situ) PMID:14681479; (TS23, RNA in situ) PMID:21267068
- Mical3: (TS23, RNA in situ) PMID:21267068
- Micall2: (TS23, RNA in situ) PMID:21267068
- Mid1ip1: (TS22, RNA in situ) PMID:15070402
- Mid2: (TS22, RNA in situ) PMID:10400986; (TS22, RNA in situ) PMID:14681479; 1 more
- Mien1: (TS23, RNA in situ) PMID:21267068
- Mif: (TS22, RNA in situ) PMID:14681479; (TS17, RNA in situ) PMID:10473131; 2 more
- Mindy2: (TS23, RNA in situ) PMID:21267068
- Mindy3: (TS23, RNA in situ) PMID:21267068
- Mir124a-1: (TS19, RNA in situ) PMID:17403776; (TS20, RNA in situ) PMID:17403776
- Mir124a-2: (TS19, RNA in situ) PMID:17403776; (TS20, RNA in situ) PMID:17403776
- Mir124a-3: (TS20, RNA in situ) PMID:17403776; (TS19, RNA in situ) PMID:17403776
- Mir128-2: (TS20, RNA in situ) PMID:27471470
- Mir129-1: (TS23, RNA in situ) PMID:21267068
- Mir129-2: (TS23, RNA in situ) PMID:21267068
- Mir138-1: (TS23, RNA in situ) PMID:21267068
- Mir138-2 (microRNA 138-2): (TS23, RNA in situ) PMID:21267068
- Mir143: (TS20, RNA in situ) PMID:22048787; (TS28, RNA in situ) PMID:22048787
- Mir145a: (TS23, RNA in situ) PMID:21267068
- Mir182: (TS23, RNA in situ) PMID:21267068; (TS28, RT-PCR) PMID:23341629; 2 more
- Mir183: (TS28, RT-PCR) PMID:23341629; (TS23, RNA in situ) PMID:21267068; 1 more
- Mir186: (TS23, RNA in situ) PMID:21267068
- Mir188: (TS23, RNA in situ) PMID:21267068
- Mir206: (TS23, RNA in situ) PMID:21267068
- Mir207: (TS23, RNA in situ) PMID:21267068
- Mir210: (TS23, RNA in situ) PMID:21267068
- Mir23b: (TS20, RNA in situ) PMID:27471470
- Mir24-1: (TS20, RNA in situ) PMID:27471470
- Mir291a: (TS23, RNA in situ) PMID:21267068
- Mir291b: (TS23, RNA in situ) PMID:21267068
- Mir296: (TS23, RNA in situ) PMID:21267068
- Mir297-1 (microRNA 297-1): (TS23, RNA in situ) PMID:21267068
- Mir297a-2: (TS23, RNA in situ) PMID:21267068
- Mir297a-3: (TS23, RNA in situ) PMID:21267068
- Mir297a-4: (TS23, RNA in situ) PMID:21267068
- Mir300: (TS23, RNA in situ) PMID:21267068
- Mir324: (TS23, RNA in situ) PMID:21267068
- Mir370: (TS23, RNA in situ) PMID:23399934
- Mir433: (TS23, RNA in situ) PMID:21267068
- Mir452: (TS23, RNA in situ) PMID:21267068
- Mir466 (microRNA 466): (TS23, RNA in situ) PMID:21267068
- Mir466b-1: (TS23, RNA in situ) PMID:21267068
- Mir466b-2: (TS23, RNA in situ) PMID:21267068
- Mir466b-3: (TS23, RNA in situ) PMID:21267068
- Mir466b-4: (TS23, RNA in situ) PMID:21267068
- Mir466b-5: (TS23, RNA in situ) PMID:21267068
- Mir466b-6: (TS23, RNA in situ) PMID:21267068
- Mir466b-7: (TS23, RNA in situ) PMID:21267068
- Mir466b-8: (TS23, RNA in situ) PMID:21267068
- Mir466c-1: (TS23, RNA in situ) PMID:21267068
- Mir466c-2: (TS23, RNA in situ) PMID:21267068
- Mir466e: (TS23, RNA in situ) PMID:21267068
- Mir466g: (TS23, RNA in situ) PMID:21267068
- Mir467c: (TS23, RNA in situ) PMID:21267068
- Mir485: (TS23, RNA in situ) PMID:21267068
- Mir490 (microRNA 490): (TS23, RNA in situ) PMID:21267068
- Mir574: (TS23, RNA in situ) PMID:21267068
- Mir654: (TS23, RNA in situ) PMID:21267068
- Mir665: (TS23, RNA in situ) PMID:21267068
- Mir666: (TS20, RNA in situ) PMID:27471470
- Mir669a-1 (microRNA 669a-1): (TS23, RNA in situ) PMID:21267068
- Mir669a-10: (TS23, RNA in situ) PMID:21267068
- Mir669a-11: (TS23, RNA in situ) PMID:21267068
- Mir669a-12: (TS23, RNA in situ) PMID:21267068
- Mir669a-2: (TS23, RNA in situ) PMID:21267068
- Mir669a-3: (TS23, RNA in situ) PMID:21267068
- Mir669a-4: (TS23, RNA in situ) PMID:21267068
- Mir669a-5: (TS23, RNA in situ) PMID:21267068
- Mir669a-6: (TS23, RNA in situ) PMID:21267068
- Mir669a-7: (TS23, RNA in situ) PMID:21267068
- Mir669a-8: (TS23, RNA in situ) PMID:21267068
- Mir669a-9 (microRNA 4669a-9): (TS23, RNA in situ) PMID:21267068
- Mir670: (TS23, RNA in situ) PMID:21267068
- Mir672: (TS23, RNA in situ) PMID:21267068
- Mir673: (TS23, RNA in situ) PMID:21267068
- Mir674: (TS23, RNA in situ) PMID:21267068
- Mir678 (microRNA 678): (TS23, RNA in situ) PMID:21267068
- Mir679: (TS23, RNA in situ) PMID:21267068
- Mir680-1: (TS23, RNA in situ) PMID:21267068
- Mir680-2: (TS23, RNA in situ) PMID:21267068
- Mir680-3: (TS23, RNA in situ) PMID:21267068
- Mir96: (TS28, RT-PCR) PMID:23341629; (TS17, RNA in situ) PMID:16369549; 1 more
- Mirc35hg: (TS28, knock-in reporter) PMID:23341629
- Mis18a: (TS17, RNA in situ) PMID:12466854
- Mitf: (TS23, RNA in situ) PMID:21267068
- Mki67 (antigen identified by monoclonal antibody Ki 67): (TS22, RNA in situ) PMID:14681479; (TS20, immunohistochemistry) PMID:21906677
- Mkks: (TS17, RNA in situ) PMID:16170314; (TS19, knock-in reporter) PMID:16170314
- Mkln1: (TS20, RNA in situ) PMID:17049906; (TS22, RNA in situ) PMID:17049906
- Mknk1: (TS22, RNA in situ) PMID:14681479
- Mkrn1: (TS17, RNA in situ) PMID:22260730
- Mkrn3: (TS23, RNA in situ) PMID:21267068
- Mllt11: (TS17, RNA in situ) PMID:24839873; (TS17, immunohistochemistry) PMID:24839873; 4 more
- Mllt3: (TS19, knock-in reporter) PMID:19000783
- Mllt6: (TS25, RNA in situ) PMID:21170927
- Mlx: (TS20, RNA in situ) PMID:10918583
- Mlycd: (TS22, RNA in situ) PMID:14681479; (TS23, RNA in situ) PMID:21267068
- Mmaa: (TS19, RNA in situ) PMID:23022071
- Mmab: (TS19, RNA in situ) PMID:23022071
- Mmachc: (TS19, RNA in situ) PMID:21536470
- Mmadhc: (TS19, RNA in situ) PMID:21536470
- Mmd: (TS23, RNA in situ) PMID:21267068
- Mmd2: (TS23, RNA in situ) PMID:21267068
- Mmp15: (TS23, RNA in situ) PMID:21267068; (TS22, RNA in situ) PMID:14681479
- Mmp24: (TS23, RNA in situ) PMID:21267068; (TS23, immunohistochemistry) PMID:11714638
- Mmp28: (TS27, immunohistochemistry) PMID:17823957; (TS24, immunohistochemistry) PMID:17823957
- Mmp9: (TS23, RNA in situ) PMID:7493406
- Mms19: (TS24, RNA in situ) PMID:15226823
- Mmut: (TS19, RNA in situ) PMID:23022071
- Mnt: (TS21, RNA in situ) PMID:15618518
- Moap1: (TS23, RNA in situ) PMID:21267068
- Morc2a (microrchidia 2A): (TS25, RT-PCR) PMID:30624633
- Morc3: (TS17, RNA in situ) PMID:12466854; (TS22, RNA in situ) PMID:12466854
- Morn4: (TS23, RNA in situ) PMID:21267068
- Mpc1: (TS23, RNA in situ) PMID:21267068
- Mpp3: (TS23, RNA in situ) PMID:21267068
- Mpz (myelin protein zero): (TS23, RNA in situ) PMID:21267068; (TS19, RNA in situ) PMID:15085178; 1 more
- Mras (muscle and microspikes RAS): (TS19, RNA in situ) PMID:18977283
- Mrgprb4: (TS28, RNA in situ) PMID:25369838
- Mrgprb5: (TS28, RNA in situ) PMID:25369838
- Mrgprd: (TS28, RNA in situ) PMID:25369838
- Mrgpre: (TS23, RNA in situ) PMID:21267068
- Mrpl15: (TS23, RNA in situ) PMID:21267068
- Mrpl20: (TS23, RNA in situ) PMID:21267068
- Mrpl23: (TS21, RNA in situ) PMID:9344651; (TS22, RNA in situ) PMID:9344651
- Mrpl39 (mitochondrial ribosomal protein L39): (TS17, RNA in situ) PMID:12466854
- Mrps15: (TS23, RNA in situ) PMID:21267068
- Mrps17: (TS21, RNA in situ) PMID:15618518; (TS27, RNA in situ) PMID:15618518
- Mrps27 (mitochondrial ribosomal protein S27): (TS23, RNA in situ) PMID:21267068
- Mrps6: (TS17, RNA in situ) PMID:12466854
- Ms4a3: (TS23, immunohistochemistry) PMID:15704002; (TS18, immunohistochemistry) PMID:15704002; 1 more
- Msc: (TS21, RNA in situ) PMID:15253936
- Msi2: (TS19, RNA in situ) PMID:12923295
- Msmo1: (TS22, RNA in situ) PMID:14681479; (TS23, RNA in situ) PMID:21267068
- Msrb3: (TS23, RNA in situ) PMID:21267068
- Msto1: (TS22, RNA in situ) PMID:14681479
- Msx1: (TS27, RNA in situ) PMID:15618518
- mt-Atp6: (TS22, RNA in situ) PMID:14681479
- mt-Co3: (TS22, RNA in situ) PMID:14681479
- Mt3: (TS23, RNA in situ) PMID:21267068
- Mta2: (TS21, RNA in situ) PMID:15618518; (TS27, RNA in situ) PMID:15618518
- Mtch2: (TS23, RNA in situ) PMID:21267068
- Mtcl1: (TS23, RNA in situ) PMID:21267068
- Mtcl3 (MTCL family member 3): (TS20, RNA in situ) PMID:19243017; (TS22, RNA in situ) PMID:14681479
- Mtdh: (TS24, immunohistochemistry) PMID:20736086; (TS26, immunohistochemistry) PMID:20736086; 1 more
- Mterf4: (TS21, RNA in situ) PMID:22214595
- Mtf2: (TS22, RNA in situ) PMID:14681479
- Mthfd2: (TS22, RNA in situ) PMID:14681479
- Mthfr: (TS22, RNA in situ) PMID:14681479
- Mthfs: (TS22, RNA in situ) PMID:14681479
- Mthfsl: (TS22, RNA in situ) PMID:14681479
- Mtmr1: (TS22, RNA in situ) PMID:14681479
- Mtmr2: (TS28, RNA in situ) PMID:12045210; (TS22, RNA in situ) PMID:11867209; 1 more
- Mtmr6: (TS22, RNA in situ) PMID:14681479; (TS23, RNA in situ) PMID:21267068
- Mtmr7: (TS23, RNA in situ) PMID:21267068; (TS22, RNA in situ) PMID:14681479
- Mtmr9: (TS23, RNA in situ) PMID:21267068
- Mtpn: (TS22, RNA in situ) PMID:14681479
- Mtr: (TS22, RNA in situ) PMID:14681479
- Mtss2: (TS23, RNA in situ) PMID:21267068
- Mtus1: (TS20, immunohistochemistry) PMID:24288149
- Mtus2: (TS20, RNA in situ) PMID:19806667; (TS17, RNA in situ) PMID:19806667; 2 more
- Mup5: (TS23, RNA in situ) PMID:21267068
- Mupc: (TS22, RNA in situ) PMID:14681479
- Musk: (TS22, RNA in situ) PMID:7624144; (TS20, RNA in situ) PMID:7624144
- Mvk: (TS22, RNA in situ) PMID:14681479
- Mx2: (TS17, RNA in situ) PMID:12466854
- Mxd1 (MAX dimerization protein 1): (TS22, RNA in situ) PMID:14681479
- Mxd3: (TS21, RNA in situ) PMID:15618518
- Mxra7: (TS23, RNA in situ) PMID:21267068
- Mybbp1a: (TS19, RNA in situ) PMID:20059953; (TS17, RNA in situ) PMID:20059953
- Myc: (TS27, RNA in situ) PMID:15618518
- Mycbp2: (TS23, RNA in situ) PMID:21267068
- Mycl: (TS27, RNA in situ) PMID:15618518; (TS21, RNA in situ) PMID:15618518
- Mycn: (TS20, RNA in situ) PMID:12441288; (TS19, RNA in situ) PMID:11756639; 1 more
- Myf6: (TS23, RNA in situ) PMID:21267068
- Mylip: (TS22, RNA in situ) PMID:14681479
- Myo10: (TS23, northern) PMID:14573547; (TS27, northern) PMID:14573547
- Myo3b: (TS23, RNA in situ) PMID:21267068
- Myo5a: (TS23, RNA in situ) PMID:21267068
- Myo9a: (TS24, RNA in situ) PMID:10409426
- Myt1: (TS15, RNA in situ) PMID:24214099; (TS23, RNA in situ) PMID:21267068; 4 more
- Myt1l: (TS21, RNA in situ) PMID:15618518; (TS21, RNA in situ) PMID:24214099; 4 more
- Nacad: (TS23, RNA in situ) PMID:21267068
- Nagk: (TS22, RNA in situ) PMID:14681479
- Naip1: (TS21, RNA in situ) PMID:11930148; (TS20, RNA in situ) PMID:11930148
- Nampt: (TS22, RNA in situ) PMID:14681479
- Nap1l2: (TS23, RNA in situ) PMID:21267068
- Nap1l3: (TS23, RNA in situ) PMID:21267068
- Napa: (TS19, RNA in situ) PMID:8013662; (TS23, RNA in situ) PMID:8013662; 1 more
- Napb: (TS20, RNA in situ) PMID:8013662; (TS19, RNA in situ) PMID:8013662; 2 more
- Narf: (TS23, RNA in situ) PMID:21267068
- Nars1: (TS22, RNA in situ) PMID:14681479
- Nat10: (TS23, RNA in situ) PMID:21267068
- Nav1: (TS23, RNA in situ) PMID:21267068; (TS20, RNA in situ) PMID:15797708
- Nav2: (TS23, RNA in situ) PMID:15158073; (TS17, RNA in situ) PMID:19026994; 1 more
- Nbas: (TS19, immunohistochemistry) PMID:29929043
- Ncald: (TS23, RNA in situ) PMID:21267068
- Ncam1 (neural cell adhesion molecule 1): (TS19, RNA in situ) PMID:8330525; (TS21, knock-in reporter) PMID:9482932; 13 more
- Ncam2: (TS22, RNA in situ) PMID:12466854; (TS22, RNA in situ) PMID:14681479; 3 more
- Ncan: (TS23, RNA in situ) PMID:21267068
- Ncdn: (TS23, knock-in reporter) PMID:14559245; (TS23, RNA in situ) PMID:21267068
- Nceh1: (TS23, RNA in situ) PMID:21267068
- Nck1 (non-catalytic region of tyrosine kinase adaptor protein 1): (TS17, knock-in reporter) PMID:12808099
- Nck2: (TS17, knock-in reporter) PMID:12808099
- Nckap1: (TS23, RNA in situ) PMID:21267068
- Ncoa2: (TS23, RNA in situ) PMID:21267068
- Ncoa6: (TS23, RNA in situ) PMID:21267068; (TS22, RNA in situ) PMID:14681479
- Ncor1: (TS22, RNA in situ) PMID:14681479
- Ncor2: (TS17, RNA in situ) PMID:20059953
- Ncs1: (TS28, RNA in situ) PMID:9030700
- Ndel1: (TS28, western) PMID:22114287; (TS23, RNA in situ) PMID:21267068; 1 more
- Ndfip1: (TS19, immunohistochemistry) PMID:30893602; (TS23, RNA in situ) PMID:21267068; 2 more
- Ndfip2: (TS23, RNA in situ) PMID:21267068
- Ndn: (TS24, knock-in reporter) PMID:10508517; (TS20, immunohistochemistry) PMID:24039599; 7 more
- Ndrg1: (TS23, RNA in situ) PMID:21267068; (TS22, RNA in situ) PMID:10581191
- Ndrg2: (TS27, RNA in situ) PMID:15618518; (TS23, RNA in situ) PMID:21267068; 2 more
- Ndrg3: (TS27, RNA in situ) PMID:15618518
- Ndrg4: (TS21, RNA in situ) PMID:15618518; (TS27, RNA in situ) PMID:15618518; 1 more
- Ndst1: (TS22, RNA in situ) PMID:14681479
- Ndufa1: (TS22, RNA in situ) PMID:14681479
- Ndufa10: (TS22, RNA in situ) PMID:14681479
- Ndufa12: (TS22, RNA in situ) PMID:14681479
- Ndufa5 (NADH:ubiquinone oxidoreductase subunit A5): (TS22, RNA in situ) PMID:14681479
- Ndufa6 (NADH:ubiquinone oxidoreductase subunit A6): (TS22, RNA in situ) PMID:14681479
- Ndufa7: (TS22, RNA in situ) PMID:14681479
- Ndufa9: (TS22, RNA in situ) PMID:14681479; (TS23, RNA in situ) PMID:21267068
- Ndufab1: (TS22, RNA in situ) PMID:14681479
- Ndufb10: (TS22, RNA in situ) PMID:14681479
- Ndufb6: (TS22, RNA in situ) PMID:14681479
- Ndufb8 (NADH:ubiquinone oxidoreductase subunit B8): (TS22, RNA in situ) PMID:14681479
- Ndufb9: (TS22, RNA in situ) PMID:14681479
- Ndufs1: (TS22, RNA in situ) PMID:14681479; (TS23, RNA in situ) PMID:21267068
- Ndufs2: (TS22, RNA in situ) PMID:14681479
- Ndufs3: (TS22, RNA in situ) PMID:14681479
- Ndufs4 (NADH:ubiquinone oxidoreductase core subunit S4): (TS22, RNA in situ) PMID:14681479
- Ndufs5: (TS22, RNA in situ) PMID:14681479
- Ndufs5-ps: (TS23, RNA in situ) PMID:21267068
- Ndufv1: (TS22, RNA in situ) PMID:14681479; (TS23, RNA in situ) PMID:21267068
- Ndufv3: (TS22, RNA in situ) PMID:12466854; (TS22, RNA in situ) PMID:14681479; 2 more
- Necab3: (TS23, RNA in situ) PMID:21267068
- Nectin3: (TS22, RNA in situ) PMID:25826454; (TS27, RNA in situ) PMID:25826454; 1 more
- Nedd1 (neural precursor cell expressed, developmentally down-regulated gene 1): (TS19, immunohistochemistry) PMID:18239929; (TS22, immunohistochemistry) PMID:18239929
- Nedd4: (TS20, immunohistochemistry) PMID:36002265; (TS20, RNA in situ) PMID:36002265; 1 more
- Nedd4l: (TS23, RNA in situ) PMID:21267068; (TS20, RNA in situ) PMID:36002265; 1 more
- Nedd8: (TS24, RNA in situ) PMID:15183309
- Nedd9: (TS19, RNA in situ) PMID:25120220
- Nefh: (TS23, immunohistochemistry) PMID:16817202; (TS17, immunohistochemistry) PMID:8951795; 13 more
- Nefl: (TS17, RNA in situ) PMID:9490412; (TS20, RNA in situ) PMID:19243017; 3 more
- Nefm: (TS23, RNA in situ) PMID:21267068; (TS28, immunohistochemistry) PMID:20830809; 29 more
- Negr1: (TS21, RNA in situ) PMID:39349721; (TS22, RNA in situ) PMID:14681479; 4 more
- Nek1: (TS23, RNA in situ) PMID:21267068
- Nek6: (TS22, RNA in situ) PMID:14681479
- Nek7: (TS22, RNA in situ) PMID:14681479
- Nell2: (TS23, RNA in situ) PMID:21267068; (TS17, RNA in situ) PMID:26586761
- Neo1: (TS22, RNA in situ) PMID:14681479; (TS22, immunohistochemistry) PMID:16552762
- Nes (nestin): (TS17, immunohistochemistry) PMID:9917366; (TS23, immunohistochemistry) PMID:19302980; 2 more
- Neurl1a: (TS21, RNA in situ) PMID:11997106; (TS17, RNA in situ) PMID:11997106; 1 more
- Neurl1b (neuralized E3 ubiquitin protein ligase 1B): (TS18, RNA in situ) PMID:17003037
- Neurl3: (TS23, RNA in situ) PMID:21267068
- Neurod1: (TS20, RNA in situ) PMID:19243017; (TS23, RNA in situ) PMID:21267068; 11 more
- Neurod2: (TS27, RNA in situ) PMID:15618518
- Neurod4: (TS19, RNA in situ) PMID:20059953; (TS21, RNA in situ) PMID:15618518; 1 more
- Neurod6: (TS23, RNA in situ) PMID:7744035; (TS27, RNA in situ) PMID:15618518
- Neurog1: (TS22, RNA in situ) PMID:17953485; (TS17, RNA in situ) PMID:9000438; 9 more
- Neurog2: (TS17, RNA in situ) PMID:9000438; (TS15, RNA in situ) PMID:9000438; 1 more
- Nf1: (TS20, RNA in situ) PMID:19243017; (TS20, immunohistochemistry) PMID:8314000; 5 more
- Nf2: (TS22, RNA in situ) PMID:14681479
- Nfatc4: (TS21, RNA in situ) PMID:15618518
- Nfe2l1: (TS27, RNA in situ) PMID:15618518
- Nfia: (TS22, RNA in situ) PMID:9056636; (TS22, RNA in situ) PMID:14681479; 2 more
- Nfib: (TS22, RNA in situ) PMID:9056636
- Nfic: (TS17, RNA in situ) PMID:9056636; (TS22, RNA in situ) PMID:9056636; 2 more
- Nfil3 (nuclear factor, interleukin 3, regulated): (TS23, RNA in situ) PMID:21267068
- Nfix: (TS22, RNA in situ) PMID:14681479
- Nfkb1 (nuclear factor of kappa light polypeptide gene enhancer in B cells 1, p105): (TS21, RNA in situ) PMID:15618518
- Nfkbie: (TS27, RNA in situ) PMID:15618518
- Nfrkb: (TS22, RNA in situ) PMID:14681479; (TS23, RNA in situ) PMID:21267068
- Nfyc: (TS21, RNA in situ) PMID:15618518
- Ngfr: (TS18, immunohistochemistry) PMID:11641219; (TS18, immunohistochemistry) PMID:11731238; 8 more
- Ngly1: (TS23, RNA in situ) PMID:21267068
- Nhlh1: (TS15, RNA in situ) PMID:11401431; (TS21, RNA in situ) PMID:1729708; 3 more
- Nhlh2: (TS20, RNA in situ) PMID:1633105; (TS23, RNA in situ) PMID:21267068; 4 more
- Nicn1: (TS23, RNA in situ) PMID:21267068
- Nid1: (TS20, RNA in situ) PMID:8359228
- Nipsnap1: (TS23, RNA in situ) PMID:21267068
- Nkain4: (TS22, RNA in situ) PMID:14681479
- Nkiras2: (TS23, RNA in situ) PMID:21267068
- Nkx1-2: (TS27, RNA in situ) PMID:15618518; (TS21, RNA in situ) PMID:15618518
- Nkx2-1: (TS22, RNA in situ) PMID:14681479
- Nkx2-2: (TS27, RNA in situ) PMID:15618518; (TS23, RNA in situ) PMID:21267068
- Nkx2-4: (TS22, RNA in situ) PMID:14681479
- Nkx2-9: (TS21, RNA in situ) PMID:15618518
- Nkx3-1: (TS21, RNA in situ) PMID:15618518
- Nlrp4c: (TS23, RNA in situ) PMID:21267068
- Nme1 (NME/NM23 nucleoside diphosphate kinase 1): (TS28, RNA in situ) PMID:16082520; (TS23, RNA in situ) PMID:16082520; 4 more
- Nme2: (TS28, RNA in situ) PMID:16082520; (TS21, RNA in situ) PMID:16082520; 3 more
- Nme3: (TS28, RNA in situ) PMID:16082520; (TS26, RNA in situ) PMID:16082520; 2 more
- Nme6 (NME/NM23 nucleoside diphosphate kinase 6): (TS22, RNA in situ) PMID:14681479
- Nme7: (TS22, RNA in situ) PMID:14681479
- Nmnat2: (TS23, RNA in situ) PMID:21267068; (TS22, RNA in situ) PMID:14681479
- Nnat: (TS23, RNA in situ) PMID:7556909; (TS23, RNA in situ) PMID:21267068
- Noa1: (TS20, RNA in situ) PMID:16380119
- Nob1: (TS23, RNA in situ) PMID:21267068
- Noc3l: (TS23, RNA in situ) PMID:21267068
- Noc4l: (TS23, RNA in situ) PMID:21267068
- Nog: (TS16, knock-in reporter) PMID:9585504
- Nom1: (TS23, RNA in situ) PMID:21267068
- Nop14: (TS23, RNA in situ) PMID:21267068
- Nos3: (TS22, RNA in situ) PMID:14681479
- Notch1: (TS24, RNA in situ) PMID:1764995; (TS21, immunohistochemistry) PMID:17685488; 12 more
- Notch2: (TS20, RNA in situ) PMID:9108364; (TS19, RNA in situ) PMID:7918097
- Notch3: (TS19, RNA in situ) PMID:7918097; (TS22, RNA in situ) PMID:14681479; 1 more
- Nova2: (TS23, RNA in situ) PMID:21267068
- Npepps: (TS22, RNA in situ) PMID:14681479; (TS23, RNA in situ) PMID:21267068
- Npffr2: (TS23, RNA in situ) PMID:21267068
- Npr2: (TS23, RNA in situ) PMID:21267068; (TS20, RNA in situ) PMID:17954614; 6 more
- Npr3: (TS22, RNA in situ) PMID:15196958; (TS20, RNA in situ) PMID:15196958; 3 more
- Nptn (neuroplastin): (TS23, RNA in situ) PMID:25826454
- Nptx1: (TS23, RNA in situ) PMID:21267068
- Npy: (TS26, immunohistochemistry) PMID:8876243
- Npy1r: (TS20, RNase protection) PMID:9722158; (TS28, RNA in situ) PMID:9722158; 4 more
- Npy2r (neuropeptide Y receptor Y2): (TS27, RNase protection) PMID:9722158; (TS28, RNase protection) PMID:9722158; 3 more
- Nr0b1: (TS27, RNA in situ) PMID:15618518
- Nr0b2: (TS27, RNA in situ) PMID:15618518
- Nr1d1: (TS27, RNA in situ) PMID:15618518; (TS21, RNA in situ) PMID:15618518
- Nr1d2: (TS20, RNA in situ) PMID:9620453; (TS22, RNA in situ) PMID:14681479
- Nr1h2: (TS21, RNA in situ) PMID:15618518; (TS27, RNA in situ) PMID:15618518
- Nr1h3: (TS21, RNA in situ) PMID:15618518
- Nr1i2: (TS21, RNA in situ) PMID:15618518
- Nr2c1: (TS21, RNA in situ) PMID:15618518
- Nr2c2: (TS22, RNA in situ) PMID:9694834; (TS22, RNA in situ) PMID:9006963; 4 more
- Nr2f1: (TS21, RNA in situ) PMID:15618518; (TS20, RNA in situ) PMID:7708064; 3 more
- Nr2f2: (TS19, RNA in situ) PMID:7947324; (TS21, RNA in situ) PMID:15618518; 4 more
- Nr2f6: (TS27, RNA in situ) PMID:15618518; (TS21, RNA in situ) PMID:15618518; 1 more
- Nr3c1: (TS27, RNA in situ) PMID:15618518; (TS21, RNA in situ) PMID:15618518
- Nr4a1 (nuclear receptor subfamily 4, group A, member 1): (TS27, RNA in situ) PMID:15618518
- Nr4a2: (TS20, immunohistochemistry) PMID:18282814
- Nr5a1: (TS27, RNA in situ) PMID:15618518; (TS21, RNA in situ) PMID:15618518
- Nr6a1: (TS17, RNA in situ) PMID:9323461; (TS21, RNA in situ) PMID:15618518
- Nradd: (TS27, immunohistochemistry) PMID:19407813
- Nrarp (Notch-regulated ankyrin repeat protein): (TS15, RNA in situ) PMID:20059953; (TS19, RNA in situ) PMID:20059953; 1 more
- Nrcam: (TS22, RNA in situ) PMID:14681479
- Nrg1: (TS17, RNA in situ) PMID:8643489; (TS26, RNA in situ) PMID:9342050; 7 more
- Nrg4: (TS22, RT-PCR) PMID:33369884; (TS26, RT-PCR) PMID:33369884; 3 more
- Nrip1: (TS22, RNA in situ) PMID:12466854; (TS22, RNA in situ) PMID:14681479; 1 more
- Nrip3: (TS23, RNA in situ) PMID:21267068
- Nrn1: (TS23, RNA in situ) PMID:21267068
- Nrp1 (neuropilin 1): (TS15, immunohistochemistry) PMID:8748368; (TS15, immunohistochemistry) PMID:19386662; 10 more
- Nrp2: (TS21, RNA in situ) PMID:12210140; (TS21, RNA in situ) PMID:9331348; 5 more
- Nrsn1: (TS23, RNA in situ) PMID:21267068
- Nrxn1: (TS23, RNA in situ) PMID:7722633; (TS23, RNA in situ) PMID:21267068; 1 more
- Nrxn2: (TS23, RNA in situ) PMID:7722633
- Nsd1: (TS27, RNA in situ) PMID:15618518
- Nsdhl: (TS17, immunohistochemistry) PMID:19631568; (TS22, immunohistochemistry) PMID:19631568; 1 more
- Nsf: (TS22, RNA in situ) PMID:14681479; (TS23, RNA in situ) PMID:21267068; 2 more
- Nsg1: (TS23, RNA in situ) PMID:21267068
- Nsmf (NMDA receptor synaptonuclear signaling and neuronal migration factor): (TS22, RNA in situ) PMID:15018815
- Nt5c2 (5'-nucleotidase, cytosolic II): (TS22, RNA in situ) PMID:14681479
- Nt5c3: (TS22, RNA in situ) PMID:14681479; (TS20, RNA in situ) PMID:11180800; 2 more
- Nt5m: (TS23, RNA in situ) PMID:21267068; (TS22, RNA in situ) PMID:14681479
- Ntan1: (TS22, RNA in situ) PMID:14681479
- Ntf3: (TS23, knock-in reporter) PMID:8982156; (TS22, RNA in situ) PMID:14681479
- Ntm: (TS28, RNA in situ) PMID:34599206; (TS22, RNA in situ) PMID:14681479; 3 more
- Ntmt1: (TS21, RNA in situ) PMID:39349721; (TS20, RNA in situ) PMID:39349721
- Ntmt2: (TS20, RNA in situ) PMID:39349721; (TS21, RNA in situ) PMID:39349721
- Ntn3: (TS23, immunohistochemistry) PMID:11231084; (TS23, RNA in situ) PMID:10381568; 12 more
- Ntn4: (TS26, RNA in situ) PMID:10940631; (TS28, RT-PCR) PMID:11038171
- Ntng2: (TS17, RNA in situ) PMID:11804778; (TS23, RNA in situ) PMID:21267068
- Ntrk1 (neurotrophic tyrosine kinase, receptor, type 1): (TS19, immunohistochemistry) PMID:22103411; (TS19, immunohistochemistry) PMID:25948268; 46 more
- Ntrk2: (TS21, RNA in situ) PMID:2171894; (TS21, RNA in situ) PMID:7991545; 23 more
- Ntrk3: (TS26, RNA in situ) PMID:23954828; (TS21, RNA in situ) PMID:8764654; 33 more
- Nuak1: (TS15, knock-in reporter) PMID:16715502; (TS23, RNA in situ) PMID:21267068
- Nudc: (TS22, RNA in situ) PMID:14681479
- Nudt21: (TS22, RNA in situ) PMID:14681479
- Nuf2: (TS22, RNA in situ) PMID:14681479
- Numbl: (TS15, RNA in situ) PMID:9169836; (TS20, RNA in situ) PMID:9169836
- Nutf2: (TS23, RNA in situ) PMID:21267068
- Nwd1: (TS21, immunohistochemistry) PMID:30004576
- Nwd2: (TS23, RNA in situ) PMID:21267068; (TS22, RNA in situ) PMID:36341976
- Nxn: (TS15, RNA in situ) PMID:9119370; (TS17, RNA in situ) PMID:9119370
- Nxpe2: (TS23, RNA in situ) PMID:21267068
- Nyap1: (TS23, RNA in situ) PMID:21267068
- Odc1: (TS22, RNA in situ) PMID:14681479
- Ofd1: (TS22, RNA in situ) PMID:11179005; (TS24, RNA in situ) PMID:11179005
- Ogdh: (TS22, RNA in situ) PMID:14681479; (TS22, RNA in situ) PMID:17626619
- Ogfrl1: (TS23, RNA in situ) PMID:21267068
- Ogt: (TS22, RNA in situ) PMID:14681479
- Olfm1: (TS16, RNA in situ) PMID:12385760; (TS23, RNA in situ) PMID:21267068
- Olfml2b: (TS23, RNA in situ) PMID:21267068
- Olig1: (TS21, RNA in situ) PMID:15618518
- Olig2: (TS27, RNA in situ) PMID:15618518
- Onecut1: (TS21, RNA in situ) PMID:15618518; (TS23, RNA in situ) PMID:9441665; 5 more
- Onecut2: (TS20, RNA in situ) PMID:12971999; (TS17, RNA in situ) PMID:12971999; 1 more
- Onecut3: (TS23, RNA in situ) PMID:21267068; (TS22, RNA in situ) PMID:14681479
- Opcml: (TS27, RNA in situ) PMID:34599206; (TS28, RNA in situ) PMID:34599206; 4 more
- Oprd1: (TS25, RNA in situ) PMID:9502813; (TS20, RNA in situ) PMID:9502813
- Oprk1: (TS25, RNA in situ) PMID:9502813
- Oprl1: (TS23, RNA in situ) PMID:21267068
- Oprm1: (TS21, RNA in situ) PMID:9502813; (TS25, RNA in situ) PMID:9502813; 1 more
- Optn: (TS22, RNA in situ) PMID:14681479; (TS22, RNA in situ) PMID:17953485
- Or52e19b: (TS24, immunohistochemistry) PMID:26116001; (TS17, immunohistochemistry) PMID:26116001; 1 more
- Orai2: (TS23, RNA in situ) PMID:21267068
- Orc5: (TS23, RNA in situ) PMID:21267068
- Os9 (amplified in osteosarcoma): (TS23, RNA in situ) PMID:21267068; (TS22, RNA in situ) PMID:14681479
- Osbpl10: (TS23, RNA in situ) PMID:21267068
- Osbpl3: (TS23, RNA in situ) PMID:21267068
- Osbpl6: (TS23, RNA in situ) PMID:21267068
- Osbpl8: (TS23, RNA in situ) PMID:21267068
- Osbpl9: (TS23, RNA in situ) PMID:21267068
